Gene list: MATK
Species: Homo sapiens
Database: Harmonizome dataset Pathway Commons Protein-Protein Interactions
Description: megakaryocyte-associated tyrosine kinase. The protein encoded by this gene has amino acid sequence similarity to Csk tyrosine kinase and has the structural features of the CSK subfamily: SRC homology SH2 and SH3 domains, a catalytic domain, a unique N terminus, lack of myristylation signals, lack of a negative regulatory phosphorylation site, and lack of an autophosphorylation site. This protein is thought to play a significant role in the signal transduction of hematopoietic cells. It is able to phosphorylate and inactivate Src family kinases, and may play an inhibitory role in the control of T-cell proliferation. This protein might be involved in signaling in some cases of breast cancer. Three alternatively spliced transcript variants that encode different isoforms have been described for this gene. [provided by RefSeq, Jul 2008] (NCBI Entrez Gene Database, 4145)
Link: http://www.ncbi.nlm.nih.gov/gene/4145
Set type: interacting protein
Association: protein-protein associations from low-throughput or high-throughput protein-protein interaction data
Measurement: association by data aggregation

Genes (22):
AR, BRCA1, CACNA1A, CD36, CDC37, ERBB2, EWSR1, HSP90AA1, HSP90AB1, KIT, KITLG, LRRK1, LRRK2, LYN, MAPK1, MAPK3, MET, NTRK1, PTK2B, PXN, SRC, UBC
